Organism: Danio rerio
Source: Alliance of Genome Resources disease annotations
Evidence codes: IEA electronic annotation

Associated genes (2):
- arxa (aristaless related homeobox a): implicated via orthology, IEA based on ARX (Hsa)
- arxb (aristaless related homeobox b): implicated via orthology, IEA based on ARX (Hsa)

Disease: non-syndromic X-linked intellectual disability ARX-related
A non-syndromic X-linked intellectual disability characterized by moderate to profound intellectual disability with variable additional features that has material basis in hemizygous mutation in ARX on chromosome Xp21.3.
Identifier: DOID:0112021
Synonyms: ARX-related intellectual disability; INTELLECTUAL DISABILITY, X-LINKED, WITH OR WITHOUT SEIZURES, ARX-RELATED; MRX29; MRX32; MRX33; MRX38
Parent terms: is a non-syndromic X-linked intellectual disability; is a X-linked recessive disease
